Organism: Caenorhabditis elegans
Source: Alliance of Genome Resources disease annotations
Evidence codes: IEA electronic annotation

Associated genes (1):
- cytb-5.1 (Cytochrome b5): implicated via orthology, IEA based on CYB5A (Hsa)

Disease: methemoglobinemia and ambiguous genitalia
A disorder of sexual development characterized by severely reduced 17,20-lyase activity of CYP17A1, sex steroid deficiency with no deficiency in glucocorticoid and mineralocorticoid reserves, absent or disturbed pubertal development, and mild to severe methemoglobinemia that has material basis in homozygous or compound heterozygous mutation in the CYB5A gene on chromosome 18q22.3.
Identifier: DOID:0112316
Synonyms: CYB5A-related condition; METAG; methemoglobinemia due to deficiency of cytochrome B5; methemoglobinemia type IV; pure isolated 17,20-lyase deficiency
Parent terms: is a autosomal recessive disease; is a methemoglobinemia; is a disorder of sexual development
